GO term: iron-sulfur cluster assembly complex
Species: Arabidopsis thaliana
Database: Gene Ontology annotations
Description: A protein complex capable of assembling an iron-sulfur (Fe-S) cluster.
Identifier: GO:1990229
Parent terms: is a protein-containing complex; part of cytoplasm
Child terms with annotated genes: cytosolic [4Fe-4S] assembly targeting complex (3); mitochondrial [4Fe-4S] assembly complex (1)
Aspect: cellular component
Evidence codes: IBA biological aspect of ancestor; IEA electronic annotation

Genes annotated directly (1):
- AT3G09380 (MIP18 family protein): part of, IEA

Genes annotated directly: part of, IBA (4):
- ABCI7 (non-intrinsic ABC protein 6)
- ABCI8 (ATP binding cassette protein 1)
- ABCI9 (Stabilizer of iron transporter SufD superfamily protein)
- NAP7 (non-intrinsic ABC protein 7)

Further genes annotated to more specific terms (4):
emb1345, AT4G32990, MET18, AT5G03905
